# KMT2B (lysine methyltransferase 2B)

Organism: Homo sapiens
Source: ChEA3 tissue library, lymphatic
Content: genes co-expressed with the factor in samples of this tissue

Co-expressed genes (300):
BICRA, MAPK8IP3, FBRS, REXO1, ARHGEF1, FBRSL1, LENG8, MLLT6, GIGYF1, TUBGCP6, TNK2, ZNF783, ATP13A1, PHRF1, MAP3K10, DCAF15, SBF1, SIN3B, FZR1, DNM2, PITPNM1, NSUN5P1, DENND4B, HDAC10, DDX51,
DOT1L, LRCH4, PPP6R1, SH2B1, SNRNP70, SYMPK, PRKD2, INO80E, STAT6, TMEM86B, DNHD1, CIC, ZNF276, HCG4P11, POLM, FHIP2B, RASAL3, PLXNA3, CSNK1G2, JADE2, PRR12, PRSS53, SETD1A, SLC12A9, RP11-274B21.4,
TRAPPC14, MINK1, NLRC5, CARMIL2, CACTIN, PCNX3, SF1, SRRM2, MED25, ARHGAP45, AKAP8L, NPIPA1, CCDC88B, RNF44, ATXN2L, NISCH, SAFB2, PPP6R2, CAPN10, AKT2, DNAH1, NFKB2, KLHDC4, LEMD2, MAU2,
UPF1, AKAP17A, MAP3K14, MAP4K2, IKBKB, CC2D1A, FLYWCH1, TSC22D4, ZMIZ2, RNF31, FCHSD1, ASXL1, CC2D1B, TRAPPC12, RAB11FIP4, STAG3L5P, TRIM66, ANKMY1, TMC8, PRRC2B, CARS2, POLRMT, SETD1B, RP4-816N1.8, ATP2A3,
FAM229A, PKD1P1, FBXO46, GRK2, ABHD16B, FMNL1, PELP1, SIDT2, RAPGEF1, RP11-274B21.3, SUGP2, SIRT7, INPPL1, ANKRD13D, TATDN2, TRIM11, PCSK7, ABHD17A, ZNF513, WASH5P, ZC3H18, TMEM259, CAPN15, INPP5E, ZNF628,
ACIN1, AHSA2P, KDM4B, NLRP1, SBNO2, ANAPC2, ANKRD11, BTBD2, BRD4, EHBP1L1, AKNA, WASH2P, IRF3, UNKL, PLEKHG2, MRNIP, BRD9, MZF1, CSNK1D, EP400, FAM53B, BCL9L, JMJD7-PLA2G4B, PAN2, HIP1R,
EML3, CHERP, RAVER1, CPSF7, PARVG, CNOT3, SIPA1, MYO9B, MKNK2, TAF1C, ADGRB1, STX16-NPEPL1, CBX7, ALOX12, DRD4, RP11-231C14.4, FBXO41, OGFR, PRRC2A, LMF2, MOGS, RANBP10, SF3A2, LRP5L, MAP2K7,
CCDC88C, ZNF707, SCAF1, LZTR1, RTEL1-TNFRSF6B, PI4KAP2, PILRB, CLK2, CAPS, CLASRP, MYO18A, GLI4, ZNF865, RASGRP2, SLC35E2B, USF2, KIFC2, GMIP, GMEB2, NLGN3, ZDHHC8, IFFO1, TEP1, RNPEPL1, BRF1,
CDK11A, DGKQ, FAM78A, MEN1, AC004985.12, TYSND1, CCNL2, MBD6, INTS1, PABPC1L, PKD1P6, POU5F1P3, POU6F1, CMTR1, CYTH1, TEKTIP1, KHNYN, EP400P1, MIB2, PNKP, CCDC78, CLCN7, ATAD3B, KMT2D, SNAPC4,
APC2, RP11-2C24.9, USP19, ZNF76, LRSAM1, SIDT1, TAFAZZIN, SFI1, GRIN3B, C2CD2L, PLCH2, SYTL1, MEF2D, EEIG1, ZXDC, RHBDF2, UBAP1L, U2AF2, SOCS1, ENGASE, ULK3, NFATC2IP, D2HGDH, FAM193B, ZNF767P,
PTPN23, IDUA, RABEP2, FBXO44, RFX1, ANO9, PPIL2, CTBP1, TGFB1, ANKK1, NBEAL2, ACSS1, WDR27, PNPLA7, GOLGA2P5, NPIPB5, ZNF672, HEMK1, POM121, ARHGAP27, DHX34, ZBTB40, ATXN7L3, PIANP, STIMATE-MUSTN1,
WDR91, NPIPB11, CNNM3, RUSF1, TLE3, CARNS1, AMDHD2, FBXL6, ZFP36L2, POFUT2, RNF220, GRIPAP1, PCED1A, PPP1R12C, DCAF8, SFSWAP, TAF4, SRRT, WASH6P, SAP25, TCF3, DGKD, HPS4, ZFPM1, UBE2O
